Organism: Mus musculus (genes given as human orthologs)
Source: Harmonizome dataset WikiPathways Pathways 2014
Set type: pathway

Genes (41):
CDC45, CDC6, CDC7, CDK2, CDT1, DBF4, GMNN, KXD1, MCM10, MCM2, MCM3, MCM4, MCM5, MCM6, MCM7, ORC1, ORC2, ORC3, ORC4, ORC5, ORC6, PCNA, POLA1, POLA2, POLD1,
POLD2, POLD3, POLD4, POLE, POLE2, PRIM1, PRIM2, RFC1, RFC2, RFC3, RFC4, RFC5, RPA1, RPA2, RPA3, UBC

Gene set: DNA Replication(Mus musculus)
Link: http://www.wikipathways.org/instance/WP150_r69148
